Organism: Homo sapiens
Source: ChEA3 tissue library, lung
Content: genes co-expressed with the factor in samples of this tissue

Co-expressed genes (300):
KRT82, RP11-750I4.2, RPS15AP3, STARP1, RP11-586D5.3, RP11-317G22.2, SNRPGP13, OR2A5, PTP4A1P1, RP11-709P2.1, OSTCP2, AKIRIN1P2, OR11H1, NUP210P1, RPS6P2, ARMH2, PHB1P1, RPS17P13, RP11-216N21.1, ZNF502, RP5-1057J7.1, RP1-125I3.4, XXYAC-YRM2136_A.2, TRIM74, RP11-20P5.2,
ABC7-42391500H16.4, ZEB2P1, TRAJ41, KIF25, ADAM20P3, RPL32P9, CKS1BP7, SIRPAP1, AC009963.5, FFAR3, RPL7AP26, CTD-2200P10.1, KCNU1, RP11-391J13.1, RPL23AP91, TRAV27, RP1-52D1.1, GPR42, AC112497.1, RPL23AP48, RP11-564C4.4, UROC1, RP11-690D19.1, RPS20P24, IL13,
RPL7AP8, FAM106C, CTB-167G5.3, PSMC1P2, AL590235.1, CACNB2, RPL12P41, RP5-890O15.3, AC072052.7, SCGB2A1, RP11-819M15.1, CTD-2090I13.3, RP11-6K23.1, TOMM20P1, LUZP6, ARSF, PATE2, RPL21P3, RPL12P25, PRG2, TTLL1, AC093142.2, RP11-3L10.3, TRDJ2, RPL31P63,
AC129492.1, RP1-140J1.4, AC004692.5, HDC, CTAGE9, ATG4D, RP11-382N13.1, LDHAL6A, OSTCP8, CTD-3107M8.2, FNTAP1, EEF1A1P21, AC055733.1, HRH3, BTF3P4, AC007163.1, RPL36AP40, RP11-1081K18.1, DSTNP4, RIBC2, PPIAP1, CTD-2375G15.1, RP11-64D22.1, TMCO2, TPTE2P6,
PSTPIP2, RP11-256K7.1, AC009414.1, RTBDN, GAPDHP27, FCAMR, RP4-576H24.4, EIF1P2, FOXI3, RP11-1415C14.4, RP11-730G20.2, NAALADL1, RP11-496H15.2, XXBAC-BPG32J3.22, PTGDR2, ARL4AP2, RPL12P44, RPL7P10, RP11-307E17.11, IL23A, KCNC2, HMGB1P17, AMBRA1, RPL30P11, DNAAF6,
RP13-512J5.1, RP11-420H19.3, BORCS6, CH17-124M20.1, RPL23AP43, CXorf58, RP3-423B22.5, SHCBP1L, CTC-398G3.6, MAP3K15, PTMAP3, RP13-258O15.1, TMEM210, RPS20P2, FAM163A, MTRNR2L7, KRT18P24, RPL13AP23, ORC2, TBXA2R, HTR2A, RP11-6C10.1, RAB39B, TAC4, THAP11,
RP11-347J14.4, DDX11L5, HCRT, RP11-367H5.8, RP11-480I12.9, CTD-2576F9.1, FTH1P20, CISD2, RP13-15M17.1, AC241377.1, HERC3, FTH1P15, FABP2, RP11-734J24.1, FAM9B, RPL21P8, FKBP6, FAM9A, PACC1, TRBJ1-1, RPS18P13, RPL31P35, TCP11L2, ADARB2, RPL21P120,
AGXT, MARCHF2, FTH1P7, ZNF749, CHRNA2, RPL13AP2, TPT1P4, FLACC1, E2F6P4, PARVB, RP11-307L3.2, FTH1P8, STMP1, AC005017.2, TRIM58, RP11-578F21.9, RP11-175P13.3, XAGE5, GNG8, PIGY, XK, FTH1P16, RP11-767L7.1, RPS4XP8, RPL23AP89,
SNAP23, EGF, AVPR1A, PSME2P2, FTH1P12, GRM4, DEGS2, LANCL3, SVIP, RPL32P29, RP1-217P22.2, AP000350.10, PCYT1B, CTRB2, ZFAND2B, RP11-453E17.3, GAPDHP20, RP11-578C11.2, TOR2A, FTH1P23, MYL6P5, DNAH10OS, GKAP1, GRTP1, RP5-1055C14.6,
FAM227B, ELOVL7, MORC1, RP3-370M22.8, RRM2P3, RP11-274E7.2, TNNC2, PGBD4P1, AP000705.8, RP5-1198O20.5, PRDM14, C9orf40, WHAMMP2, IL22, AC245100.1, NDUFAF4, GNAZ, SH3BGRL2, TLK1, RP11-142C4.5, RPS27P15, INGX, GP1BA, MED12L, FAM81B,
MPL, VSIG2, ATP6V0CP3, TMEM239, ZNF438, TRAPPC2, POP4, RP11-550F7.1, GNB5, RSPH9, TAL1, OST4, P2RY12, RSPH14, RPS3AP43, GP5, LIMS1, MFAP3L, FXYD1, NDUFAF3, DDX11L1, CMTM5, LURAP1, MPIG6B, IQCK,
FTH1P1, PRKAR2B, ZNF271P, TUBA4B, DIMT1, BEND2, HBQ1, MIR1199, TRAPPC3L, RGS6, OR2W3, SCN10A, AC002075.4, CKLF-CMTM1, PLEKHA8P1, SH3TC2, RP11-599B13.6, PF4, GASK1A, SLC8A3, ABHD4, KIF2A, TUBB1, GIPC3, LOXHD1

Transcription factor: ESRRB (estrogen related receptor beta)
